Disease: spinocerebellar ataxia 25
Species: Xenopus tropicalis
Database: Alliance of Genome Resources disease annotations
Description: An autosomal dominant cerebellar ataxia that is characterized by ataxia and sensory neuropathy, has material basis in repeat CAG expansion on chromosome 2p15-p21.
Identifier: DOID:0050974
Synonyms: SCA25; spinocerebellar ataxia type 25
Parent terms: is a autosomal dominant cerebellar ataxia
Evidence codes: IEA electronic annotation

Associated genes (1):
- pnpt1 (polyribonucleotide nucleotidyltransferase 1): implicated via orthology, IEA based on PNPT1 (Hsa)
